# IRX1 (iroquois homeobox 1)

Organism: Homo sapiens
Source: ChEA3 tissue library, hematopoietic
Content: genes co-expressed with the factor in samples of this tissue

Co-expressed genes (300):
HPSE2 BHLHE22 PRKCSH RBMY2QP OR8H1 TMPRSS11F OR8I1P MYO16 RAVER1 CALB2 PTGER1 RP11-88E18.1 HPGD OR2H2 FAM43B LHB PGLYRP3 SPTBN2 DNM2 KCNK5 FEV NXF3 MTRF1LP2 NTRK1 TFR2
CRB2 LRATD1 TPSG1 OR10H1 POLRMTP1 GABRQ CARM1 PPAN-P2RY11 AF146191.8 AC092170.1 RP4-657M3.2 CHRNA9 SNRPFP3 RPS17P1 OFD1P2Y ICAM5 CXorf66 PPAN KHSRP ZNF768 PTGER3 HSPG2 ZNF861P AC104389.2 RPS6
SMARCA4 CHD5 ZNF653 GLUL LL22NC03-80A10.11 NUTM2A AC097523.3 LDB1 RP11-97F8.1 RP11-265G8.3 KLK6 NYAP1 MUC5AC DCAF15 ANGPTL6 ATP5PDP3 COX6CP3 KLK5 OR8K3 CDC37 LAMA5 ITGA2B NEO1 CICP17 RP11-844P9.2
SMARCA2 ILF3 DLC1 ECSIT E2F6P4 TRAF7 ENPP3 ZNF628 SBK3 PPP1R26 AC002310.11 KEAP1 CPSF1 PBX2 ZBTB12 PRRC2A GCGR RP11-203F10.1 PFKL HCG4B KRT24 CRACD SNAPC2 SCAF1 NACC1
TRIM28 LILRP2 FSCB DNMT1 BAG6 HNRNPUL1 AKR1C1 ARFGAP1 PKN1 SBK2 FAM171A1 NRROS UBALD1 SH3GL1 ATN1 ERF AC005077.14 DBN1 ESYT1 MAZ STAT5B ARHGEF2 LMBRD2 MLLT1 NR2F2
CALM3 CHERP CDKN2C TPSD1 AC234582.1 RPS2 ATXN2L KCNN4 RAB6B RAD23B HBG1 CH507-9B2.5 KLF11 GABRE TPSB2 YBX1 U2AF2 CTD-2054N24.1 LYL1 MGAT3 SEPTIN8 MTA1 HNRNPL WNT3A LRP11
WDTC1 FBXL19 SMIM17 PRR12 PALM2AKAP2 MAS1LP1 MARCKSL1 ZNF219 RNF182 GRIK5 FGFR3 CTD-2192J16.24 PPP6R1 SPN AGPAT3 ZNF598 NELFB RP11-146N23.1 AGAP1 NAB2 ELK1 CERS2 PPP3R1 OR2AE1 CTB-60B18.6
NUTM2D POU4F1 ATAD3A CBFA2T3 JUP MGAT4B KCNH2 OR5BH1P AQP2 RPS2P5 GATA5 INF2 RUNX1T1 CH17-64J14.6 SF3A2 FBRSL1 C8G SOSTDC1 USP5 RAB35 APOE ZNF512B RPL36AP33 HSF1 LSM14B
ADAMTS14 CMIP SYNGAP1 RHAG MINPP1 PSMD3 LPAR5 FURIN EPOR GDF2 EIF3G SPATC1L RAB11B COL6A6 CACNA1H NHLRC4 GTF2F1 MAN2A2 LTBP4 ZNF865 DUX4L37 AKT1 CAPN1 SLC19A1 CSRNP1
LILRP1 GATA2 EGFL7 ISY1-RAB43 FEM1AP1 AKT1S1 HBG2 KCNJ8 ZNF787 MIB2 ELAVL1 RP11-350J20.9 PLIN3 RPL6 EGR3 FAM117A POLR2A STAT5A NECTIN1 KHDRBS1 SZRD1 ATXN7L3 HERC2P2 MYOC RP11-1212A22.1
HNRNPA1 YIPF2 TPSAB1 ISYNA1 GTF2H4 PIEZO1 CTD-2224J9.7 TYK2 TPM4 HMGN1 POM121 GSK3A XAB2 TRH RRBP1 KLHDC7A PKD1P1 RALY CTC-281F24.5 CPTP RPL7A MRPL4 EIF4H DUS3L CNOT3
CUL7 THRA APH1A RBM42 HNRNPA1P72 IER2 FREM1 SF3A1 KRT8P15 CSF2RB WASH6P RCC2 TSC22D4 RP11-805F19.4 DYNLL2 WDR5 COL23A1 CIZ1 VASP RNF130 ISOC2 UBE2M MICALL2 PLEKHM2 AC007919.18
